Organism: Rattus norvegicus
Source: Gene Ontology annotations
Aspect: biological process
Evidence codes: ISS sequence or structural similarity

Genes annotated directly (1):
- Stx1b (syntaxin 1B): involved in, ISS (occurs in dorsal root ganglion; occurs in neuron)

GO term: negative regulation of macropinocytosis
Any process that stops, prevents or reduces the frequency, rate or extent of macropinocytosis.
Identifier: GO:1905302
Synonyms: down regulation of macropinocytosis; down-regulation of macropinocytosis; downregulation of macropinocytosis
Parent terms: is a negative regulation of pinocytosis; is a regulation of macropinocytosis
Regulates: negatively regulates macropinocytosis
